# N-acetylglucosamine 6-O-sulfotransferase activity

Organism: Gallus gallus
Source: Gene Ontology annotations
Aspect: molecular function
Evidence codes: IBA biological aspect of ancestor; IEA electronic annotation

Catalysis of the reaction: 3'-phosphoadenosine 5'-phosphosulfate + N-acetyl-D-glucosamine = adenosine 3',5'-bisphosphate + N-acetyl-D-glucosamine 6-sulfate.

Genes annotated directly (5):
- CHST1 (carbohydrate sulfotransferase 1): enables, IBA
- CHST2 (carbohydrate sulfotransferase 2): enables, IBA; IEA
- CHST3 (carbohydrate sulfotransferase 3): enables, IBA
- CHST6 (carbohydrate sulfotransferase 6): enables, IBA; IEA
- CHST7 (carbohydrate sulfotransferase 7): enables, IBA; IEA

Identifier: GO:0001517
Synonyms: N-acetylglucosamine 6-O-sulphotransferase activity
Parent terms: is a sulfotransferase activity
